Organism: Homo sapiens
Source: Enrichr library DepMap CRISPR GeneDependency CellLines 2023
Set type: genes whose CRISPR knockout reduces the fitness of a cancer cell line
Resource: https://depmap.org/

Genes (295):
ACP7, AHNAK, ALX3, ANKIB1, ANKRA2, AP3S1, APC, APOC1, ARHGEF5, ARID5B, ARPC2, ARPC5, ARPP19, ATL1, ATP13A1, ATP5MG, ATP5MGL, ATP5MJ, ATXN1L, AZGP1, BAG4, BAP1, BARD1, BIRC6, BOLA3,
BTAF1, C1QBP, CA5A, CAB39, CADM4, CASC3, CCDC43, CCDC90B, CCDC93, CCNE1, CCNF, CEACAM6, CEP55, CEP85, CIAO2A, CIMAP3, CIT, CITED4, CLTCL1, CMC1, COA5, COCH, COX19, COX6B1, COXFA4,
CPAMD8, CRYGD, CTDNEP1, CUL2, CYFIP1, CYP3A43, CYP4F11, CYP4F12, DAZL, DCAF6, DICER1, DNAJA1, DNAJB6, DSTN, EEF1A1, EHMT2, ENAH, ENDOG, ENSA, EP300, EPC1, ERBB2, ERBB3, ERLN, ESCO2,
FAAP24, FAM220A, FAM91A1, FAR2, FCER1A, FCGR1A, FERMT2, GABARAP, GALK2, GDF1, GRAP, GSDMA, GSTM2, H1-2, H2AC7, H3-3B, H4C7, HIKESHI, HNRNPA1, HOXB5, HSP90AA1, HYDIN, ICE2, INHBB, INPP5B,
INTS10, INTS13, INTS14, INTS4, IQCB1, ITGAV, ITGB5, KAT2A, KCNA10, KCNA2, KIF14, KIF18B, KIFBP, KISS1, KLF17, KLF5, KMT2B, KRT31, KRT8, KRTAP10-9, KRTAP17-1, KRTAP21-1, LAMTOR4, LCE1F, LCE2C,
LEMD3, LLPH, LMNA, LRCH4, MAEA, MAPKAP1, MED10, MED19, MED7, MEIOC, METTL15, MRGPRX3, MRPL18, MRPL23, MRPL24, MRPL54, MRPL58, MRPS25, MRPS28, MRPS31, MRPS35, MTFMT, MTIF2, MXRA7, NACA2,
NDUFA13, NDUFA8, NDUFAF6, NDUFB1, NDUFB8, NDUFS2, NFATC2IP, NFE2L3, NFYA, NPM1, NRBF2, NRDC, NUP35, NUP58, PAN2, PAPPA, PARD3, PAX8, PBX4, PDCD5, PDCD6IP, PDE6H, PDSS1, PDZD4, PIK3CA,
PIK3R1, PKN2, POLR1D, PPCS, PPM1N, PPP6R3, PRPF39, PSG5, PTTG1, RAD18, RALBP1, RANBP9, RBM7, RBSN, RCOR1, RFC1, RGL4, RGS13, RILP, RMND5A, RNF11, RNF168, RPL13A, RPL15, RPL21,
RPL23A, RPL35A, RPL36A, RPL6, RPL7L1, RPP25L, RPS10, RPS2, RPS6KA4, RPSA, RRAGA, RRN3, RSPH9, SCAF1, SCARF1, SCG5, SCGB2A1, SCPEP1, SDHAF2, SEC14L2, SEPSECS, SETD5, SFTPA1, SH3BP5L, SHC3,
SLC30A9, SLC35D2, SLC39A10, SMARCD1, SMG1, SMG8, SNRPD3, SNX6, SOCS5, SOS1, SOWAHC, SOX17, SOX30, SPCS1, SPIC, SPRR1B, STXBP3, SUCLA2, SUGP2, SUMO2, SVBP, TADA2A, TAS2R10, TDRKH, THRAP3,
TRAPPC13, TRIM61, TRMT10C, TWF1, UBA6, UBAP2L, UBC, UBE2H, UBE2U, UBE2V1, UBR2, UFM1, UGT1A5, UGT2B15, UPK1A, UQCR11, UQCRQ, USE1, USP18, USP30, USP32, VEZF1, VPS36, VPS4B, WARS2,
WDR26, WDR36, WDR70, WT1, WWTR1, YEATS2, YJEFN3, YME1L1, YWHAZ, ZC3H13, ZFAND5, ZFP36L2, ZFP69, ZFYVE16, ZNF506, ZNF593, ZNF714, ZNF730, ZNF844, ZNF91

Gene list: MFE-280
